GO term: oxidoreductase activity, acting on a sulfur group of donors, quinone or similar compound as acceptor
Species: Escherichia coli K-12
Database: Gene Ontology annotations
Description: Catalysis of an oxidation-reduction (redox) reaction in which a sulfur-containing group acts as a hydrogen or electron donor and reduces quinone or a related compound.
Identifier: GO:0016672
Synonyms: oxidoreductase activity, acting on sulphur group of donors, quinone or similar compound as acceptor
Parent terms: is a oxidoreductase activity, acting on a sulfur group of donors
Child terms with annotated genes: dimethyl sulfoxide reductase activity (7)
Aspect: molecular function
Evidence codes: IBA biological aspect of ancestor; IDA direct assay; IEA electronic annotation; IGI genetic interaction

Genes annotated directly (3):
- dsbB (protein thiol:quinone oxidoreductase DsbB): enables, IDA PMID:10428033
- msrP (protein-L-methionine sulfoxide reductase catalytic subunit MsrP): enables, IGI with ubiE, menA PMID:26641313; IEA
- yqjG (glutathionyl-hydroquinone reductase YqjG): enables, IDA PMID:22686328; IBA

Complexes and other annotated entities (1):
- DmaABC DMSO reductase complex: enables, IDA PMID:1917829

Further genes annotated to more specific terms (7):
- ynfF (putative selenate reductase YnfF)
- ynfH (putative menaquinol dehydrogenase)
- ynfE (putative selenate reductase YnfE)
- ynfG (putative oxidoreductase YnfG)
- dmsC (dimethyl sulfoxide reductase subunit C)
- dmsA (dimethyl sulfoxide reductase subunit A)
- dmsB (dimethyl sulfoxide reductase subunit B)
